# Permethrin

Organism: Homo sapiens
Source: DSigDB
Evidence: ChEMBL activity

Targets (1):
- ATM (ATM serine/threonine kinase): Potency 39810.7 nM
